# MP:0004833 ovary atrophy

Organism: Mus musculus
Source: Enrichr library MGI Mammalian Phenotype 2017
Set type: genes associated with a phenotype

Genes (14):
- Apc (APC, WNT signaling pathway regulator)
- CCDC169-SOHLH2
- Cdk2 (cyclin dependent kinase 2)
- Fmr1 (fragile X messenger ribonucleoprotein 1)
- Fshr (follicle stimulating hormone receptor)
- Mad2l2 (MAD2 mitotic arrest deficient-like 2)
- Mcph1 (microcephaly, primary autosomal recessive 1)
- Nobox (NOBOX oogenesis homeobox)
- Prokr2 (prokineticin receptor 2)
- Ptpn6 (protein tyrosine phosphatase, non-receptor type 6)
- Rad21l (RAD21-like (S. pombe))
- Rad50 (RAD50 double strand break repair protein)
- Safb (scaffold attachment factor B)
- Sox17 (SRY (sex determining region Y)-box 17)
